Transcription factor: ZNF527 (zinc finger protein 527)
Species: Homo sapiens
Database: ChEA3 tissue library, lymphatic
Content: genes co-expressed with the factor in samples of this tissue

Co-expressed genes (300):
C2orf81 RP11-111M22.2 XKR9 L2HGDH ZKSCAN3 PPP5D1P CYB5R5 LRRC57 ZNF708 FBXL18 ABHD18 P2RX5-TAX1BP3 RNFT2 ZNF568 ZNF791 CACNG8 RHD DDX50P1 NOS1 PPIAL4G C4orf36 TMEM78 GYG2P1 PCDHB1 ZNF396
PCDHA9 C2CD3 SLC52A1 SEC14L6 RP11-229P13.2 CATSPERG PDE6A TRMT10B SLC9A4 HINFP TCEANC2 TMEM266 ZNF506 CTC-281F24.3 ZNF66 CFAP97D1 AGO3 TYW5 RP11-346I3.2 RP11-307A17.2 ABHD1 SLC35E3 SAG ZNF556 AC016712.1
ZDHHC24 ZNF233 ZNF793 OPRD1 PXMP4 ZNF674 MPV17L HERC2P8 ZNF8 NPAP1 RP11-169L17.3 TNRC6B RP11-12J10.3 FNBP1P1 HTN3 ZNF557 HERC2P5 POU5F1B PHC3 RP11-503N18.5 ZNF234 ZNF430 ZNF585A RBM28 CYSLTR1
AC110926.4 ZNF268 ATP9B VWA5B1 BORCS8 RAB3IP CREG2 TMEM154 TSLIG3C MS4A10 IARS2P1 SLC28A2 RP1-34L19.1 WDPCP MTFMT TMEM192 SLC24A2 TSSC2 PABPC1P11 YWHAQP5 PLA2G4D RP11-44D5.1 ORC4 PRR27 TRIM38
ZNF7 AC073065.3 MEIOC ZNF790 HLA-V PEX26 ZNF660 TUT4 ZNF724 GLIPR1L2 MRPS17P1 FRRS1L RP11-362F19.2 CYP4F8 CNDP1 ZNF99 KCNA7 RPS6P20 RPS20P22 METTL21A CCDC158 PABIR3 ACBD7 ZNF26 PGBD4
TRIM72 AC141586.5 ZNF493 SP140L ZNF570 RP11-820K3.3 BCL2L15 ITSN2 ZNF100 SLC3A1 CMB9-22P13.1 CYP3A43 ZNF626 PCDHA10 TMEM116 UQCRHL ARL17B ODCP SVOP RP11-624J6.2 BCAS4 RP11-454F8.2 LINC02898 SLC60A2 LRTOMT
CENPC RP5-961K14.2 FAM221A RP5-1198O20.5 PCDHGA8 NSUN4 MED17 KLC3 FOXL2NB CTC-479C5.12 SLC4A5 MORN1 GVINP1 ZNF726 GABPB2 SPINK9 CA6 RP11-586D19.1 C15orf40 XPNPEP3 OR13I1P ARHGAP42P4 PLA2G2C NCOA3 RP11-365F18.3
STKLD1 RP11-270M14.1 RP11-102M11.1 CCDC122 OPA3 CTD-2542C24.2 CD300LD CFAP107 SLC6A20 ANKRD44 HNRNPA1P54 ZNF169 SP110 NANOG LYRM7 SNTN WDR17 LRRC74B ATP1B4 BLOC1S6 ESCO1 CYP1A2 MSH5 ZNF665 ARID4B
AC109486.1 HAP1 OR7E94P RP11-804M7.1 HYPK MPLKIP BSND ARID1B LRAT VMAC MYCBP2 PSMD10P2 MTND1P10 LPIN1 ZBTB8B ZBTB24 USF3 RC3H1 ZBTB25 TCF23 GSDMA JMJD1C MED28 CCDC141 TVP23A
GPALPP1 CRYBB2P1 HELB PCBD2 RP11-809N15.3 PRR23C AC005281.1 LNPEP PRR19 RP11-805L22.2 ZNF675 GOLGA6L22 ZNF766 ZRSR2P1 FTO AP003068.18 AP002381.2 ERICH1 AL354828.1 AP4S1 AGBL4 TMEM236 RP5-1000K24.2 OLA1P3 AL354828.2
ZMYM5 IZUMO1 KCNN1 MIDEAS NCMAP VTI1A RP11-231P20.2 ICA1L ZNF567 ZNF714 UTP23 PPM1K NPFFR1 NDE1P2 RP1L1 ZNF253 FCAR ZNF546 HMGB1P39 STAG3L2 GS1-124K5.2 IAPP ZNF492 METTL22 RIPPLY3
SH2D3A XKR6 AC010886.2 POU5F2 SPDYE10 DCLRE1C SP100 ANKRD12 LIN28A RP5-859M6.1 RAD51B C17orf75 CYP20A1 ATF7IP EXOG NBR2 TNFRSF13C ZNF800 ZNF620 PMCHL1 MOGAT3 THAP6 AL136097.1 DISP2 BCL11A
